GO term: regulation of forward locomotion
Species: Caenorhabditis elegans
Database: Gene Ontology annotations
Description: Any process that modulates the speed, mechanical force, or rhythm of the anterior movement of an organism.
Identifier: GO:0043059
Parent terms: is a regulation of locomotion
Regulates: regulates forward locomotion
Child terms with annotated genes: positive regulation of forward locomotion (2)
Aspect: biological process
Evidence codes: IMP mutant phenotype

Genes annotated directly (4):
- pag-3 (Zinc finger protein GFI1 homolog pag-3): involved in, IMP PMID:11923211
- stn-1 (Syntrophin-1): involved in, IMP PMID:14499607
- unc-26 (Synaptojanin): involved in, IMP PMID:10931870
- fax-1 (Nuclear hormone receptor family member fax-1): involved in, IMP PMID:16183052

Further genes annotated to more specific terms (2):
egl-3, glr-1
